# cytoskeletal motor activity

Organism: Canis lupus familiaris
Source: Gene Ontology annotations
Aspect: molecular function
Evidence codes: IBA biological aspect of ancestor; IEA electronic annotation

Generation of force resulting in movement, for example along a microfilament or microtubule, or in torque resulting in membrane scission or rotation of a flagellum. The energy required is obtained either from the hydrolysis of a nucleoside triphosphate or by an electrochemical proton gradient (proton-motive force).

Genes annotated directly (1):
- MYL3 (myosin light chain 3): enables, IBA

Genes annotated directly: enables, IEA (81):
MYH9, KIF21B, KIF3C, KIF6, KIF1B, MYO1B, KIF23, KIF1C, KIF9, MYH4, KIF4A, KIF24, KIF1A, KIF13A, MYH14, MYH11, KIF17, KIF5A, MYO18B, MYO9A, KIF5C, KIF26B, MYH2, MYH1, KIF7,
KIF16B, KIF15, MYO1F, MYO5A, MYO1C, MYO1E, KIF13B, KIF2A, KIF19, KIF11, KIF27, MYO9B, MYO5C, KIF25, MYO1D, KIF20A, KIF20B, MYH16, KIFC1, KIF3B, KIFC3, A0A8I3Q402, KIF12, GPR88, MYH15,
KIFC2, MYO19, MYO7A, KIF18A, MYH13, KIF2C, KIF14, MYO10, MYH3, KIF3A, MYO3B, KIF2B, MYH7B, MYO3A, MYO5B, KIF21A, KIF18B, KIF22, CENPE, MYO1G, KIF26A, MYH10, MYO1H, MYH7, LOC102153289,
MYO1A, MYH8, KIF5B, MYO6, MYO18A, MYO7B

Further genes annotated to more specific terms (16):
A0A8I3MY17, DNAH1, DNAH11, DNAH12, DNAH14, DNAH17, DNAH2, DNAH3, DNAH5, DNAH6, DNAH7, DNAH8, DNAH9, DNAI2, DYNC1H1, LOC489893

Identifier: GO:0003774
Parent terms: is a molecular_function
Child terms with annotated genes: microfilament motor activity (33); microtubule motor activity (59)
